CCNH (Homo sapiens): relations recorded in curated interaction databases

CCNH interacts with ABCA10 (HPRD) [PMID 11239393]; ABLIM3 (BioGRID) [PMID 33961781]; ACAD9 (BioGRID) [PMID 35831314]; ACTC1 (BioGRID) [PMID 30890647]; ANXA2 (HPRD) [PMID 8521818]; AR (DIP/BioGRID/HPRD) [PMID 10734072]; B4GALT2 (BioGRID) [PMID 33961781]; BCL11B (BioGRID) [PMID 33961781]; BLZF1 (IntAct/BioGRID) [PMID 32296183]; BRCA1 (BioGRID) [PMID 15282296]; BRD4 (BioGRID) [PMID 32416067]; CALCOCO2 (IntAct/BioGRID) [PMID 25416956]; CCDC170 (IntAct/BioGRID) [PMID 25416956]; CCDC33 (BioGRID) [PMID 25416956]; CCNB1 (BioGRID) [PMID 33961781]; CCNC (BioGRID) [PMID 10993082]; CCT4 (IntAct/BioGRID) [PMID 32296183]; CDC7 (BioGRID) [PMID 35271311]; CDK1 (HPRD) [PMID 9130708]; CDK2 (IntAct/BioGRID/HPRD) [PMID 8521818, 8647086, 9464540, 9840943, 10393546, 11113184 and 5 more]; CDK20 (BioGRID/HPRD) [PMID 18508765]; CDK3 (IntAct/BioGRID) [PMID 32296183]; CDK6 (IntAct/BioGRID) [PMID 32296183]; CDK7 (IntAct/BioGRID/HPRD) [PMID 8078587, 8521393, 8521818, 8692841, 8692842, 9056480 and 27 more]; CDK8 (BioGRID/HPRD) [PMID 10993082].
CCNH interacts with CDK9 (BioGRID) [PMID 9184228]; CETN2 (BioGRID) [PMID 35271311]; CNOT3 (BioGRID) [PMID 33961781]; CPSF4L (IntAct/BioGRID) [PMID 26186194, 28514442, 33961781]; CSNK2B (IntAct/BioGRID) [PMID 21988832]; CTBP2 (IntAct/BioGRID) [PMID 21988832]; DDIT4L (IntAct) [PMID 32296183]; DUSP12 (IntAct/BioGRID) [PMID 25416956, 31515488, 32296183]; ERCC2 (IntAct/DIP/BioGRID/HPRD) [PMID 8692842, 15220921, 19172752, 22939629, 26186194, 26340423 and 3 more]; ERCC3 (IntAct/DIP/BioGRID/HPRD) [PMID 8692842, 9118947, 10734143, 15220921, 17643375, 19172752 and 8 more]; ERCC5 (IntAct/BioGRID) [PMID 26186194, 28514442, 33961781]; ESR1 (IntAct/BioGRID/HPRD) [PMID 12527756, 31527615]; FUBP1 (BioGRID) [PMID 11239393]; GANAB (IntAct/BioGRID) [PMID 21988832]; GOLGA2 (IntAct/BioGRID) [PMID 21516116, 21988832, 25416956, 31515488, 32296183]; GRIPAP1 (IntAct/BioGRID) [PMID 32296183]; GTF2A1 (IntAct) [PMID 33707221]; GTF2A2 (IntAct) [PMID 33707221]; GTF2B (IntAct) [PMID 33707221]; GTF2E1 (IntAct) [PMID 33707221]; GTF2E2 (IntAct/HPRD) [PMID 11113176, 33707221]; GTF2F1 (IntAct/BioGRID) [PMID 33707221, 35831314]; GTF2F2 (IntAct) [PMID 33707221]; GTF2H1 (IntAct/DIP/BioGRID/HPRD) [PMID 7533895, 8692842, 9130708, 9852112, 10734143, 11259578 and 4 more]; GTF2H2 (IntAct/DIP/BioGRID/HPRD) [PMID 8692842, 10924514, 11062469, 15220921, 19172752, 19934020 and 2 more].
CCNH interacts with GTF2H3 (IntAct/HPRD) [PMID 8692842, 15220921, 26340423, 33707221]; GTF2H4 (IntAct/DIP/BioGRID/HPRD) [PMID 8692842, 9130708, 15220921, 19172752, 22939629, 26340423 and 1 more]; GTF2H5 (IntAct/BioGRID) [PMID 26340423, 26496610, 33707221]; HDAC2 (BioGRID) [PMID 35831314]; HNF4A (BIND) [PMID 14988562]; HNRNPCL1 (BioGRID) [PMID 33961781]; HNRNPF (BioGRID) [PMID 26344197]; HOXB1 (BioGRID) [PMID 33961781]; IFITM2 (HPRD) [PMID 15220921]; IL17D (BioGRID) [PMID 33961781]; KLC3 (IntAct/BioGRID) [PMID 25416956, 31515488]; LMNB2 (BioGRID) [PMID 33961781]; MCM7 (BioGRID/HPRD) [PMID 11056214]; MCRS1 (IntAct/BioGRID) [PMID 32296183]; MED10 (IntAct) [PMID 33707221]; MED11 (IntAct) [PMID 33707221]; MED14 (IntAct) [PMID 33707221]; MED15 (IntAct) [PMID 33707221]; MED16 (IntAct) [PMID 33707221]; MED17 (IntAct) [PMID 33707221]; MED18 (IntAct) [PMID 33707221]; MED19 (IntAct) [PMID 33707221]; MED20 (IntAct) [PMID 33707221]; MED21 (IntAct) [PMID 33707221]; MED22 (IntAct) [PMID 33707221].
CCNH interacts with MED23 (IntAct) [PMID 33707221]; MED24 (IntAct) [PMID 33707221]; MED25 (IntAct) [PMID 33707221]; MED27 (IntAct) [PMID 33707221]; MED28 (IntAct) [PMID 33707221]; MED29 (IntAct) [PMID 33707221]; MED30 (IntAct) [PMID 33707221]; MED31 (IntAct) [PMID 33707221]; MED4 (IntAct) [PMID 33707221]; MED6 (IntAct) [PMID 33707221]; MED7 (IntAct) [PMID 33707221]; MED8 (IntAct) [PMID 33707221]; MED9 (IntAct) [PMID 33707221]; MNAT1 (IntAct/BioGRID/HPRD) [PMID 8521818, 8692842, 9130708, 12527756, 15220921, 15328539 and 11 more]; MTA1 (BioGRID/HPRD) [PMID 12527756, 35831314]; MTMR7 (IntAct/BioGRID) [PMID 25659891, 27880917, 32296183]; MYC (BioGRID) [PMID 11673469, 30415952]; NAA10 (BioGRID) [PMID 35831314]; NDC80 (IntAct/BioGRID) [PMID 25416956]; NEDD4 (BioGRID) [PMID 24141722]; PDHB (BioGRID) [PMID 35831314]; PI15 (BioGRID) [PMID 33961781]; PICK1 (IntAct/BioGRID) [PMID 32296183]; POLR2A (IntAct/BioGRID) [PMID 9311822, 14627702, 15530371, 33707221]; POLR2B (IntAct/BioGRID) [PMID 9334327, 33707221].
CCNH interacts with POLR2C (IntAct) [PMID 33707221]; POLR2D (IntAct) [PMID 33707221]; POLR2E (IntAct) [PMID 33707221]; POLR2F (IntAct) [PMID 33707221]; POLR2G (IntAct) [PMID 33707221]; POLR2H (IntAct) [PMID 33707221]; POLR2I (IntAct) [PMID 33707221]; POLR2J (IntAct) [PMID 33707221]; POLR2K (IntAct) [PMID 33707221]; POLR2L (IntAct) [PMID 33707221]; PPFIA1 (IntAct/BioGRID) [PMID 25416956, 29892012, 31515488]; PSMA1 (IntAct/BioGRID/HPRD) [PMID 16189514, 25416956, 32296183]; PTBP1 (BioGRID) [PMID 26344197]; RADIL (IntAct/BioGRID) [PMID 17353931]; RARA (IntAct/DIP) [PMID 16769902]; RARB (IntAct/BioGRID) [PMID 21988832]; RHOH (IntAct/BioGRID) [PMID 32296183]; RIGI (BioGRID) [PMID 32513696]; RPA1 (BioGRID) [PMID 24332808]; RPA2 (BioGRID) [PMID 24332808]; RPA3 (BioGRID) [PMID 24332808]; SFN (IntAct/BioGRID) [PMID 25416956, 31515488]; SMARCB1 (BioGRID) [PMID 35831314]; SMARCC1 (BioGRID) [PMID 35831314]; SMARCC2 (BioGRID) [PMID 35831314].
CCNH interacts with SNAPIN (IntAct) [PMID 32296183]; SORBS3 (IntAct/BioGRID) [PMID 32296183]; SSX2IP (IntAct/BioGRID) [PMID 21988832, 25416956]; SUPT5H (BioGRID) [PMID 10958691]; TBC1D15 (IntAct/BioGRID) [PMID 26186194, 28514442, 33961781]; TBP (IntAct) [PMID 33707221]; TCF12 (IntAct) [PMID 32296183]; TCF4 (IntAct/BioGRID) [PMID 32296183]; TFG (BioGRID) [PMID 35831314]; TP53 (BioGRID/HPRD) [PMID 9840937]; TRIM8 (BioGRID) [PMID 21988832]; TRIML2 (IntAct/BioGRID) [PMID 32296183]; XPC (IntAct) [PMID 10734143]; ZNF655 (IntAct/BioGRID) [PMID 32296183]; ZNRD2 (IntAct/BioGRID/HPRD) [PMID 16189514, 21516116, 25416956]; ZRANB1 (BioGRID) [PMID 35944360].
CCNH is affected by tetra-mu3-sulfido-tetrairon (IntAct) [PMID 14681455, 15220921, 22572993, 27193682, 33211877].
CCNH is in a complex with CCNC (CORUM) [PMID 9710619]; CDK7 (IntAct/CORUM) [PMID 7533895, 8521818, 8692841, 8692842, 9118947, 9852112 and 7 more]; CDK8 (CORUM) [PMID 9710619]; ERCC2 (IntAct/CORUM) [PMID 8692841, 8692842, 9118947, 9852112, 14681455, 15220921 and 3 more]; ERCC3 (IntAct/CORUM) [PMID 8692842, 9118947, 9852112, 14681455, 15220921, 22572993 and 2 more]; ESR1 (CORUM) [PMID 12527756]; GTF2F1 (CORUM) [PMID 9710619]; GTF2H1 (IntAct/CORUM) [PMID 8692842, 9118947, 9852112, 14681455, 15220921, 22572993 and 2 more]; GTF2H2 (IntAct/CORUM) [PMID 8692842, 9118947, 9852112, 14681455, 15220921, 22572993 and 2 more]; GTF2H3 (IntAct/CORUM) [PMID 8692842, 9118947, 9852112, 14681455, 15220921, 22572993 and 2 more]; GTF2H4 (IntAct/CORUM) [PMID 8692842, 9118947, 9852112, 14681455, 15220921, 22572993 and 2 more]; GTF2H5 (IntAct/CORUM) [PMID 8692842, 14681455, 15220921, 22572993, 27193682, 33211877]; HDAC2 (CORUM) [PMID 12527756]; MED21 (CORUM) [PMID 9710619]; MNAT1 (IntAct/CORUM) [PMID 8521818, 8692841, 8692842, 9118947, 9852112, 12527756 and 6 more]; MTA1 (CORUM) [PMID 12527756]; SMARCB1 (CORUM) [PMID 9710619]; SMARCC1 (CORUM) [PMID 9710619]; SMARCC2 (CORUM) [PMID 9710619].